# decreased immunoglobulin level

Organism: Mus musculus (genes given as human orthologs)
Source: Harmonizome dataset MPO Gene-Phenotype Associations
Set type: phenotype
Association: gene-phenotype associations from phenotyping studies of knockout mice
Measurement: association by various assays depending on phenotype

less than normal immunoglobulin level (Mammalian Phenotype Ontology, MP_0002460)

Genes (257):
AICDA, AKAP13, ARHGEF1, ARID3A, ATF3, ATM, ATP11C, AVPR1A, B2M, BACH2, BATF, BCL10, BCL3, BCL6, BIRC3, BLM, BLNK, BMAL1, BST1, BTK, C1QBP, C3AR1, CARD11, CCDC171, CCR10,
CCR4, CCR6, CCR7, CD180, CD19, CD1D, CD22, CD274, CD28, CD36, CD37, CD4, CD40, CD40LG, CD74, CD79A, CD79B, CD81, CD83, CD84, CD86, CDH17, CHD7, CHI3L1, CHRNA4,
CHRNA7, CHRNB2, CIITA, CLEC4D, CLEC4E, COMMD3-BMI1, CR2, CRLF2, CTSS, CXCL10, CXCL9, CYLD, CYP7B1, DAPP1, DBNL, DHRS4, DLL1, DOCK2, DOCK8, DOK1, DUSP4, EBF1, ECM1, F2RL1, FAS,
FCER1G, FCER2, FCGRT, FCMR, FLI1, FNIP1, FOXN1, FPR2, FYN, GALNT1, GCNT3, GIMAP1-GIMAP5, GON4L, H2AX, HAX1, HDAC6, HLA-DQB1, HMGN5, HOXC4, HR, HRH1, HRH4, ICOS, ICOSLG, ID3,
IFNAR2, IFNG, IFNGR1, IFT38, IGHD, IGHG1, IGHM, IGLL1, IKZF1, IKZF3, IL13, IL13RA1, IL15, IL17A, IL17RB, IL1R1, IL21, IL21R, IL23A, IL25, IL2RG, IL33, IL33R, IL4, IL4R,
IL5, IL5RA, IL6, IL6ST, IRF1, IRF2, IRF4, ITFG2, ITPKB, JAK3, JCHAIN, KDM8, LAIR1, LCK, LIG4, LILRB4, LTA, LTB, LTB4R, LTBR, LY86, MADCAM1, MALT1, MAP3K14, MAP3K8,
MAP4K3, MARK2, MAVS, MIR155, MMP9, MSH2, MTOR, MYBL1, MYD88, MYO6, MYSM1, NEDD4, NFAT5, NFATC1, NFIL3, NFKB1, NFKB2, NFKBIA, NFKBID, NHEJ1, NIPAL3, NLRP10, NOD2, NPY1R, NUP98,
PARP14, PAX5, PDCD1LG2, PIGR, PIK3AP1, PIK3CD, PIK3CG, PITX3, PLA2G10, PLCG2, POLQ, POMT1, POU2AF1, POU2F2, PRKCB, PRKD2, PRKDC, PRMT8, PRPSAP2, PTGDR2, PTGS2, PTTG1, PVR, RAG1, RAG2,
RASGRP3, RCAN1, REL, RELA, RETNLB, RFTN1, RFX5, RIF1, RIPK2, RNF168, RNF8, RSAD2, RUVBL2, SASH3, SDC1, SFN, SH2D1A, SH2D3C, SH3BP2, SHARPIN, SIGLEC1, SIGLEC10, SKAP2, SPIB, SPNS2,
SPPL2A, STAT6, SWAP70, SYK, SYTL1, TICAM1, TIPE2, TIRAP, TLR1, TLR2, TLR7, TLR8, TNF, TNFRSF13B, TNFRSF13C, TNFRSF1A, TNFRSF9, TNFSF13, TNFSF13B, TNFSF15, TRADD, TRAF5, TRIP10, TYK2, UNG,
VAV1, VAV2, VIPR2, XRCC6, ZAP70, ZEB1, ZNF318

Link: http://www.informatics.jax.org/searches/Phat.cgi?id=MP:0002460
